Skin appendage adenoma
Homo sapiens, DisGeNET, all sources

UMLS: C0334342
Class: Neoplastic Process

Score below 0.1, mostly text-mined (13):
MUC16, ACACA, CTNNB1, KIT, MYB, PLAG1, SOX10, TFF3, TP53, BMS1, NCOA2, PPP1R2C, TMEM207
